Disease: 3-hydroxy-3-methylglutaryl-CoA lyase deficiency
Species: Xenopus laevis
Database: Alliance of Genome Resources disease annotations
Description: An amino acid metabolic disorder characterized by metabolic acidosis without ketonuria, hypoglycemia, and a characteristic pattern of elevated urinary organic acid metabolites, including 3-hydroxy-3-methylglutaric, 3-methylglutaric, and 3-hydroxyisovaleric acids that has material basis in homozygous or compound heterozygous mutation in the HMGCL gene on chromosome 1p36.11.
Identifier: DOID:0070541
Synonyms: 3-hydroxy 3-methyl glutaric aciduria; 3-hydroxy-3-methylglutaric aciduria; 3-hydroxy-3-methylglutaryl-coenzyme A lyase deficiency; 3-hydroxyl 3-methyl glutaric aciduria; deficiency of hydroxymethylglutaryl-CoA lyase; HMGCLD
Parent terms: is a autosomal recessive disease; is a amino acid metabolic disorder
Evidence codes: IEA electronic annotation

Associated genes (1):
- hmgcl.S (3-hydroxy-3-methylglutaryl-CoA lyase S homeolog): implicated via orthology, IEA based on HMGCL (Hsa)
